Organism: Drosophila melanogaster
Source: Alliance of Genome Resources disease annotations
Evidence codes: IEA electronic annotation

Associated genes (1):
- PCB: implicated via orthology, IEA based on PC (Hsa)

Disease: pyruvate carboxylase deficiency disease
A carbohydrate metabolic disorder that is characterized by deficiency of pyruvate carboxylase causing decreased utilization of carbohydrates and toxic accumulation of lactic acid, possibly has symptom periodic lactate elevations, gastrointestinal upset, neonatal onset of metabolic acidosis, failure to thrive, developmental delay, seizures, death, and has material basis in autosomal recessive inheritance of mutation in the PC gene, which encodes pyruvate carboxylase, a critical protein in the citric acid cycle and in gluconeogenesis.
Identifier: DOID:3651
Synonyms: ataxia with lactic acidosis 2; ataxia with lactic acidosis II; deficiency of pyruvic carboxylase; PC deficiency; PC-RELATED CONDITION; pyruvate carboxylase deficiency
Parent terms: is a carbohydrate metabolic disorder; is a mitochondrial metabolism disease; is a Pyruvate Metabolism, Inborn Errors; is a Metabolic Brain Diseases, Inborn
